ATF4 (Homo sapiens): relations recorded in curated interaction databases

ATF4 interacts with ABRAXAS2 (BioGRID) [PMID 30854784]; AP1M1 (IntAct/BioGRID) [PMID 32296183]; APH1A (IntAct/BioGRID) [PMID 21988832]; APOE (IntAct) [PMID 22028770]; APP (BioGRID) [PMID 21832049]; ASB7 (IntAct/BioGRID) [PMID 21988832]; ATF2 (IntAct/BioGRID) [PMID 23661758]; ATF3 (BIND/IntAct/DIP/BioGRID) [PMID 12805554, 19164757, 20102225, 23661758]; ATF7 (BIND) [PMID 12805554]; BATF (BIND/IntAct/BioGRID) [PMID 12805554, 20102225, 23661758]; BATF2 (IntAct/BioGRID) [PMID 23661758]; BATF3 (BIND/IntAct/BioGRID) [PMID 12805554, 23661758]; BFSP2 (IntAct/BioGRID) [PMID 25416956, 25910212, 29892012, 31515488, 32296183]; BTRC (IntAct/BioGRID) [PMID 11238952, 16219772, 18052253, 19053519, 21516116, 21988832 and 6 more]; CASP6 (IntAct) [PMID 32814053]; CCDC106 (IntAct/BioGRID/HPRD) [PMID 16169070, 25416956, 29892012, 31515488, 32296183]; CEBPA (BIND/IntAct/BioGRID) [PMID 12805554, 20102225, 23661758]; CEBPB (BIND/IntAct/HPRD) [PMID 11018027, 12805554, 20102225]; CEBPD (BIND/IntAct/BioGRID) [PMID 12805554, 20102225, 29601799]; CEBPE (BIND/IntAct/BioGRID) [PMID 12805554, 17042743, 23661758]; CEBPG (BIND/IntAct/BioGRID/HPRD) [PMID 1371974, 12805554, 20102225, 20211142, 23661758, 25416956 and 1 more]; CEP83 (IntAct/BioGRID) [PMID 32296183]; CHD8 (IntAct) [PMID 29768199]; CKAP4 (BioGRID) [PMID 21988832]; CREB3 (IntAct/BioGRID) [PMID 23661758].
ATF4 interacts with CREB5 (BIND) [PMID 12805554]; CREBBP (IntAct/BioGRID) [PMID 9295363, 10350644, 11564156, 25241761]; CREBZF (BIND/IntAct/BioGRID/HPRD) [PMID 12805554, 16343488, 20102225, 23661758]; DAPK2 (IntAct) [PMID 21408167]; DAPK3 (IntAct/HPRD) [PMID 9488481, 21408167]; DDIT3 (BIND/IntAct/DIP/BioGRID/HPRD) [PMID 12805554, 18330356, 20102225, 23661758]; DISC1 (BIND/IntAct/BioGRID/HPRD) [PMID 12812986, 14623284, 31413325]; DNMT3L (BioGRID) [PMID 24952347]; E2F1 (BIND) [PMID 12808131]; EGLN2 (BioGRID) [PMID 21951999]; EGLN3 (BioGRID) [PMID 17684156, 21951999]; EIF2A (BioGRID) [PMID 15475356]; EP300 (BioGRID) [PMID 10350644, 12471036, 14630807, 16219772, 17872950]; EXOC1 (IntAct) [PMID 32296183]; FBXW11 (BioGRID) [PMID 20724472, 22017875, 25332235, 25515538]; FOS (BIND/IntAct/DIP/BioGRID) [PMID 1827203, 12805554, 20102225, 23661758, 25241761]; FOSB (BIND) [PMID 12805554]; FOSL1 (IntAct/DIP/BioGRID) [PMID 1827203, 23661758]; GABBR1 (BioGRID) [PMID 11087824]; GABBR2 (BioGRID/HPRD) [PMID 11087824]; GCC1 (IntAct/BioGRID) [PMID 25416956, 32296183]; GOLGA1 (IntAct/BioGRID) [PMID 25416956, 32296183]; GOLGA8DP (IntAct) [PMID 25416956]; GOLGA8EP (BioGRID) [PMID 25416956]; GOLGA8F (IntAct/BioGRID) [PMID 25416956, 29892012].
ATF4 interacts with GOLGA8G (IntAct) [PMID 25416956, 29892012]; GPS2 (IntAct/BioGRID/HPRD) [PMID 16189514, 25416956, 29892012, 32296183]; GRB14 (BIND) [PMID 14623284]; GTF2A1L (IntAct/BioGRID) [PMID 20211142]; GTF2B (BioGRID) [PMID 9295363]; GTF2F2 (BioGRID/HPRD) [PMID 9295363]; HAUS7 (IntAct/BioGRID) [PMID 10688190, 16189514, 19447967]; HK3 (IntAct/BioGRID) [PMID 21988832]; HLF (BIND) [PMID 12805554]; HNF4A (BIND) [PMID 14988562]; JDP2 (IntAct/BioGRID) [PMID 32296183]; JUN (IntAct/DIP/BioGRID/HPRD) [PMID 1827203, 20936779, 23661758, 25241761]; JUNB (IntAct/BioGRID) [PMID 21988832, 23661758]; KAT2A (IntAct) [PMID 17301242]; KAT2B (IntAct/BioGRID) [PMID 17301242, 17726049]; KTN1 (IntAct/BioGRID) [PMID 30021884]; LAMP2 (IntAct) [PMID 32814053]; LDOC1 (IntAct/BioGRID/HPRD) [PMID 16189514, 25416956, 29892012, 31515488]; LMNB1 (IntAct/BioGRID) [PMID 21988832]; MAF (BIND/IntAct/BioGRID) [PMID 12805554, 20102225, 23661758]; MAFB (IntAct/BioGRID) [PMID 23661758]; MAP2K7 (IntAct/BioGRID) [PMID 21988832]; MAX (BIND) [PMID 12808131]; MDM2 (IntAct/BioGRID) [PMID 21988832, 27264869]; MOV10 (BioGRID) [PMID 22658674].
ATF4 interacts with MPZL2 (IntAct/BioGRID) [PMID 21988832]; MYC (BIND) [PMID 12808131]; NAP1L5 (IntAct/BioGRID) [PMID 32296183]; NDC80 (IntAct/BioGRID) [PMID 25416956, 29892012, 31515488, 32296183]; NEK6 (BioGRID) [PMID 20873783]; NFE2 (IntAct/BioGRID) [PMID 23661758]; NFE2L1 (BIND/IntAct/HPRD) [PMID 11025215, 12805554, 20102225]; NFE2L2 (IntAct/BioGRID/HPRD) [PMID 11274184, 23661758, 26700459, 32911434]; NFE2L3 (IntAct) [PMID 20102225]; NFKBIA (IntAct/BioGRID) [PMID 18255255]; NLGN3 (IntAct/BioGRID) [PMID 25464930]; NXF1 (BioGRID) [PMID 22658674]; POLR2C (IntAct/BioGRID/HPRD) [PMID 12860379]; POU5F1 (BioGRID) [PMID 29601799]; PRPF40A (IntAct) [PMID 32814053]; PTCD3 (IntAct/BioGRID/HPRD) [PMID 16189514]; REPS1 (BioGRID) [PMID 21988832]; RNF4 (BioGRID) [PMID 29180619]; RPS6 (IntAct/BioGRID) [PMID 21988832]; SAPCD2 (IntAct/BioGRID) [PMID 32296183]; SH3GLB1 (IntAct) [PMID 32814053]; SHMT2 (BioGRID) [PMID 22658674]; SMARCA2 (IntAct) [PMID 20111005]; SMARCA4 (IntAct) [PMID 20111005]; SMARCB1 (IntAct) [PMID 20111005].
ATF4 interacts with SMARCC1 (IntAct) [PMID 20111005]; SNAP29 (IntAct/BioGRID) [PMID 21988832, 26359495]; SOX2 (BioGRID) [PMID 29601799]; SRA1 (BioGRID) [PMID 20398657]; TAF1 (BIND) [PMID 12808131]; TARS3 (IntAct/BioGRID) [PMID 32296183]; TBC1D25 (IntAct/BioGRID) [PMID 28514442, 33961781]; TBL2 (BioGRID) [PMID 26239904]; TBP (BioGRID) [PMID 9295363]; TGM2 (BioGRID) [PMID 21988832]; TREX2 (BioGRID/HPRD) [PMID 16189514]; TRIB3 (BIND/IntAct/BioGRID/HPRD) [PMID 12743605, 18276110, 20211142, 25416956, 25910212, 32296183]; TRIM24 (IntAct/BioGRID) [PMID 20211142]; TTR (IntAct/BioGRID/HPRD) [PMID 16189514, 29892012, 31515488]; UBC (IntAct) [PMID 11238952]; ZNF212 (IntAct/BioGRID) [PMID 18255255]; ZNF226 (IntAct/BioGRID) [PMID 20211142].
ATF4 is in a complex with ATF1 (IntAct) [PMID 12871976, 14681455, 23661758, 28186491]; ATF2 (IntAct) [PMID 14681455, 23661758, 28186491, 31799611]; ATF3 (IntAct) [PMID 14681455, 23661758, 28186491]; BATF (IntAct) [PMID 14681455, 23661758, 28186491, 28566324]; BATF2 (IntAct) [PMID 14681455, 23661758, 28186491, 28566324]; BATF3 (IntAct) [PMID 14681455, 23661758, 28186491, 28566324]; CEBPA (IntAct) [PMID 14681455, 23661758, 28186491, 28566324]; CEBPB (IntAct) [PMID 14681455, 20102225, 23661758, 28186491, 28566324]; CEBPD (IntAct) [PMID 14681455, 20102225, 23661758, 28186491, 28566324]; CEBPE (IntAct) [PMID 14681455, 23661758, 28186491, 28566324]; CEBPG (IntAct) [PMID 14681455, 23661758, 28186491, 28566324]; CREB1 (IntAct/CORUM) [PMID 12871976, 14681455, 23661758, 28186491]; CREB3 (IntAct) [PMID 14681455, 23661758, 28186491, 28566324]; CREBZF (IntAct) [PMID 14681455, 16343488, 23661758, 28186491, 28566324]; DDIT3 (IntAct) [PMID 14681455, 23661758, 28186491, 28566324]; FOS (IntAct) [PMID 14681455, 23661758, 28186491, 28566324]; FOSL1 (IntAct) [PMID 14681455, 23661758, 28186491, 28566324]; JUN (IntAct) [PMID 14681455, 23661758, 28186491, 28566324]; JUNB (IntAct) [PMID 14681455, 23661758, 28186491, 28566324]; MAF (IntAct) [PMID 14681455, 23661758, 28186491, 28566324]; MAFB (IntAct) [PMID 14681455, 23661758, 28186491, 28566324]; NFE2 (IntAct) [PMID 14681455, 23661758, 28186491, 28566324]; NFE2L2 (IntAct) [PMID 14681455, 23661758, 28186491, 28566324]; NFE2L3 (IntAct) [PMID 14681455, 20102225, 23661758, 28186491, 28566324].